Organism: Homo sapiens
Source: Harmonizome dataset HMDB Metabolites of Enzymes
Set type: metabolite
Association: protein-metabolite associations by manual literature curation
Measurement: association by literature curation

Genes (9):
- CHRM1 (cholinergic receptor muscarinic 1)
- CHRM2 (cholinergic receptor muscarinic 2)
- CHRM3 (cholinergic receptor muscarinic 3)
- CYP3A4 (cytochrome P450 family 3 subfamily A member 4)
- KCND2 (potassium voltage-gated channel subfamily D member 2)
- KCND3 (potassium voltage-gated channel subfamily D member 3)
- SCN5A (sodium voltage-gated channel alpha subunit 5)
- SLC22A1 (solute carrier family 22 member 1)
- SLC22A2 (solute carrier family 22 member 2)

Set: Disopyramide
A monocarboxylic acid amide that is butanamide substituted by a diisopropylamino group at position 4, a phenyl group at position 2 and a pyridin-2-yl group at position 2. It is used as a anti-arrhythmia drug. (Chemical Entities of Biological Interest Ontology, CHEBI_4657)
Link: http://www.hmdb.ca/metabolites/HMDB14425
